Organism: Homo sapiens
Source: miEAA, NPInter mature

microRNAs (6):
hsa-miR-1224-3p, hsa-miR-133b, hsa-miR-135b-5p, hsa-miR-202-3p, hsa-miR-214-5p, hsa-miR-323a-3p

microRNA set: NONHSAG022759
